Organism: Homo sapiens
Source: Harmonizome dataset GeneRIF Biological Term Annotations
Set type: biological term
Association: gene-biological term associations from literature-supported statements describing functions of genes
Measurement: association by literature curation

Genes (2234):
CTSB, FGD5, BPIFA1, RYR1, SLC30A8, CD38, ACVRL1, SLC10A2, CES1, TIAM2, CYP26A1, CFTR, RIPK1, ABCB1, GCGR, PEX5, FGD1, CDK11A, MICA, CHUK, VDR, PTGS1, NUP62, TP53BP1, CES2,
RNF213, GSK3A, UBE2I, CALCA, ANKRD27, CEBPE, MESP1, LSM10, NCOA2, CD247, MYO18A, CCN6, UGT1A1, CCNA1, MLXIPL, ZBTB38, LGALS4, ADGB, PTPN1, SREBF1, MAD2L1, CD80, POU5F1, EVL, SIM1,
KLRK1, ESR1, SULF1, RAD51C, IGFBP6, ELAVL4, NPY, SMAD5, GABPB1, BGLAP, PML, TBXAS1, RPSA, EXT1, STAB1, MITF, IGF2, PLEC, PDE12, MME, KCNQ1OT1, RTCB, PINX1, CDH5, GCA,
SPARCL1, TRAP1, NRP1, DCTPP1, KCNN4, SLAMF6, AIFM1, HDAC2, MMP9, TSPAN1, GM2A, PRNP, MRPS30, MSRB3, NCOA1, RANBP1, MTOR, JAM3, TRGV9, INSL3, AKAP8L, APOM, TNFRSF1A, PTP4A3, DRC4,
RBM5, NFKB1, FCER1A, ODR4, TCF7L2, TNFAIP1, SPARC, MAF1, EMX2, PTHLH, CD24, FGFR4, BCL6, PTGS2, KLK10, ITGB3, MAGED1, ABL1, UBA6, GSK3B, ITGA3, GATA1, MTA1, STXBP3, SMARCA2,
SOCS3, PROCR, IFNB1, FOXM1, HSPB1, PADI4, CXCR4, ATR, CCL23, AICDA, NPY2R, SPP1, DTNBP1, CXCL13, CHEK1, MBL2, HOXA10, IGFBP3, PTK6, TRAF1, MIR191, NME3, TRIB3, DNM2, GDF5,
ANGPTL4, SREK1, HGS, IL37, CD44, KRAS, PPM1D, SLC22A2, PBX1, KDR, SIRT1, ORAI3, MIR124-1, HSP90AA1, IRF5, ELF3, ACTA1, ANKH, LAMA4, PTGES3, PDGFA, AGO1, SKP2, CHRNA7, EPOR,
F8, LYNX1, IDH1, TM4SF5, IFNG, KRT15, PPFIBP1, PTCH1, ST14, RGS20, GSTT1, KLC3, TAS1R3, MAPRE3, STAT3, BTC, ERCC3, STC2, YWHAG, CEACAM20, TNFRSF10A, BECN1, PDIA3, CD6, SPTLC1,
SAT1, FLNA, RAD52, ASNSD1, DCN, TRPC6, IL33, PUM2, SART1, GREM1, PRMT6, CCL28, RARG, HSPA4, BMP7, MELK, THBD, HDAC4, PTH1R, ACTB, HBA2, KHDRBS1, CGB3, MAK, UROD,
PI16, PECR, ABL2, SLIT3, AGR2, NANOG, RPS6, NPC2, TIMP3, SLC39A6, SLC40A1, MIR629, CCR6, LSM11, EHMT2, VWF, TAF1A, L1CAM, DNMT1, CBS, RACK1, CYP2R1, XRCC1, CD2AP, TNFRSF6B,
ATXN2, MYCN, IL10, KCNH2, IRS2, POLB, CHRNB4, CXCR1, LIPG, POLE, KHDRBS3, ITGB1, NPC1L1, PRMT3, MECP2, HAS2, COL1A2, MAGEA1, LOXL2, RAG1, SERTAD3, HLA-DRB3, FADD, CLP1, TNFRSF4,
PAXX, FLT3, HNF4A, SERPINH1, PDCD1, IER2, FCGR2B, MSLN, THBS1, CEBPB, HNRNPK, MLANA, PRKG1, ARNT, CLOCK, F2RL3, OLR1, ZNF652, LAG3, P2RY12, ETFB, PLCD1, F13A1, TACR3, HOTAIR,
MDC1, TREML1, NFKB2, MIR146A, SELE, ATRX, PRDX2, FMR1, SEC23A, SUMO1, BRCA1, ICAM2, PDGFB, ITGA2, S100A2, OXSR1, CCNT1, HLA-G, MED1, ADRB2, KIF2C, CTF1, NEU1, CLU, TAS1R2,
PAK2, MIR302B, CDKN2A, CCL7, TFPI2, DPP4, FKBP1A, SIRT5, SULF2, MTNR1B, HSPA9, CYP27A1, HNRNPC, KLK1, GLI2, RPS19, CNTF, COL4A1, EPS8, CFL1, MYB, NCAM1, POLL, IRAK4, MAGI1,
PRDM9, MIR638, WNT3A, IL24, TXNRD2, ADAM17, INHBB, CCR7, MIR215, ABCA1, ITGA1, GCK, ESRRA, TNFSF15, TGFB2, AP3D1, ACTN2, BAG6, CCN2, PPP4C, DEFB1, NCOR2, PAF1, SP3, POLR1G,
UTS2R, FEZ1, MVK, UCP1, HMOX1, HSPD1, BTRC, ELOB, IFNA2, E4F1, FHIT, MMP12, CYBB, KDM3A, PHLPP2, CASP7, CASR, PCBP2, BMP6, RAPGEF2, PTPRJ, CDT1, OASL, TLR9, MBP,
ANP32A, GGT1, MIR152, EIF2S1, CTBP1, MFN2, RETNLB, HBG1, FRAT1, MGMT, GAPDH, GPNMB, ATAT1, CYP1A2, CIB1, ADORA2A, CD82, OXT, YWHAZ, DMBT1, PLA2G5, OPTN, FLI1, TERT, MUC16,
TAS1R1, TNK2, PRKDC, FGFR3, CD274, TMX4, SATB1, POU4F3, ADAR, AQP8, NEO1, ESM1, TMSB10, PIK3R6, TNFSF12, LHB, COCH, TLR2, ENPP1, COPS2, ARHGAP21, OTOL1, MS4A1, EPHX2, LRP1,
CALR, MC2R, ACVR2B, CDKL5, KMT5B, STK11, RPS6KA5, CCL2, OSTN, SAA1, PRTN3, GTF2H1, CASP9, SCARB1, THEM5, WT1, CHRNA6, SHBG, RHOB, CD300E, FFAR2, CACNA1F, ASZ1, HIPK2, DFFA,
IKZF3, TRAF3, IAPP, CD200, SEMA4D, ITGAM, CTTN, SLC6A3, SKI, RDH10, MAPKAPK2, SIRPA, WWP2, GLCE, CIITA, ATRIP, SETD7, TET2, PPARG, MEOX2, CCR5, HTR2C, ATXN3, RUNX2, KMT2A,
CAB39L, RPS7, TNFSF10, UBC, H2AC20, JUN, SERPINB2, SFTPB, ILK, SH3KBP1, PAK4, B3GNT1, PGF, MIR125B1, AMOTL1, EDNRB, ABCA3, TLR3, NXF1, MAST2, VEGFC, BMI1, GTF3C1, MIR34B, IDE,
CETN2, POT1, SMO, MSX2, GART, ICAM1, TYR, FAP, HNRNPD, GNLY, YAP1, RB1CC1, EPM2A, CEBPA, TRIP6, RCAN1, HSD11B1, TGS1, ITCH, MLH1, ADAM33, KPNA2, CYP2E1, BAMBI, HAND1,
MYH11, RAD50, PRKCA, ACE, CDK7, POLR1H, AFM, MYCNOS, AMBN, AURKA, ARG2, NOTCH1, MIR10B, ADIPOQ, CDK6, ERC2, FCGRT, CAMK1, B4GALT1, MIR16-1, TUBG1, ASGR1, IL17RA, SNAI2, PTCRA,
CA9, M6PR, SERPINE1, ADAMTS1, CHRNE, PTPN6, TBK1, CSTF2T, AGER, PLP1, KIF5A, SECISBP2L, ADAMTS5, CLASP2, GLI1, CDK5R1, SFN, SEPSECS, BCL2L1, LDLR, AIG1, FAS, EFEMP1, CAPRIN1, CD300LF,
HAX1, LBR, RYR2, DEAF1, FOLH1, H2AX, UCP2, DST, PGRMC2, NUP98, FSHR, HSPA5, GSN, PCNP, CCL19, ZBTB4, FOXC1, PLXNB1, TEP1, IL15, AQP5, BIRC5, LIFR, MIR19B1, SLC4A1,
ATP2A2, ALPL, THY1, PYGO1, CSPG4, CYP3A4, SMAD4, EARS2, CYP8B1, CD86, SLC39A8, HSP90B1, KLK3, NR3C1, HOXA9, PLXNA2, TOPORS, DLC1, ESR2, TAC1, DDX19B, CTSD, TGFA, KCND3, SLC5A5,
DLK2, TNFRSF13B, STIM1, CLCNKB, CRTAP, RMRP, MMP8, APOBEC3C, MIR30D, NOS3, SPA17, ERBB3, PLAC8, ADAMTS13, TF, TRAF2, WDFY2, GCM2, MIR132, CDH2, BID, SMAD7, MYOC, BRCA2, CBX1,
MAP3K7, ELANE, CIDEA, IFNL3, HGF, NPM3, HCLS1, CD81, KITLG, NHERF1, CHMP3, EDF1, CHD1L, TRIM28, GIP, EIF2B4, ABTB1, SLC7A11, IDO1, IFI16, FGB, USP2, AMOT, RORA, BRAF,
MIR200B, NDUFS4, SPTA1, VEGFA, CAB39, CFH, CCN3, GNMT, MAP2K1, NOM1, PLCE1, NUCLEOLIN, NDRG2, TNFSF13B, FPR2, CYP24A1, FOSL1, RARB, LGALS3, FER, PMEL, SPINT1, RAB31, CAMK2B, PA2G4,
LCP2, TAAR6, MPZ, E2F1, RNF2, VSX1, MAP4K4, AVPR2, RAD23B, GNAS, GFAP, MT-ND1, EPO, CNDP2, PIK3R5, RNF168, IL18, MMACHC, PLK4, LTA, FLT3LG, PAK5, CGN, SCO2, RPL39,
CTAG1B, FKBP4, CYSLTR1, POU4F2, S100A7, PLXNA3, FLNC, MC4R, DMC1, IGHG1, UCHL1, DCTN1, CASP3, MIR25, RPA1, AMH, XRN2, CD40, ATN1, LPL, EPB41, CFLAR, FGF1, STXBP1, IL23R,
ST13, PPARGC1A, SLC6A4, CPT2, LCT, CXCR3, GATB, LAMB2, PI3, CLPX, MLC1, TPM1, CERS2, EIF4A3, TOP1, STC1, HDGF, TERC, PDGFD, RSPO1, FHL2, GDNF, PHB1, CARD10, LAIR2,
GATA5, PIK3CA, LAIR1, HADHA, APOC2, LGALS9, HP1BP3, OXTR, MIRLET7C, ZNF443, HYAL1, EGFR, PIP4P1, PDCD10, MIR192, NR2F2, WWC1, DDX5, PIAS4, MFAP2, TRIM8, DUSP23, KIF18A, NCOR1, FGFR1,
MLLT11, MIR134, ANKS1B, AHSG, IL2RA, CXCL1, MIR21, XIST, LGALS7, RPS6KA6, SLC2A1, POLK, KRT18, TNFRSF10B, RECQL4, AKT1, PTK2B, MIR511, CASP2, DNMT3B, CD36, DLX5, HLA-B, GRP, NOS2,
TJP1, SH2D1A, IFNA1, LOXL1, TXNDC8, SRF, LEO1, MPO, DCLRE1C, APTX, FLG, GAS5, SERPINF1, TNFRSF17, SOAT1, TRIM29, SP1, HUS1, CDSN, COP1, OSM, NUFIP1, SCT, PCDH10, KIR3DL1,
SOX15, HSPA1A, CYCS, MEP1B, SLC2A2, MIR126, PCBD1, MMP13, TLR4, PLCD3, FGF7, PDPN, CENPC, LAMA5, ARHGAP12, PIGR, IKBKB, ALK, MIR223, TRAF6, CD34, UBA2, GDF15, PCK1, JAG1,
PECAM1, MPG, TENT4B, SNCA, JUP, FEN1, GHSR, NFE2L2, USP15, XRCC2, VAMP2, BTLA, MIR204, GAS6, MST1, EBP, VCAN, SNAI1, IL1A, NDN, ATXN1, DES, IL13, IL6, NRXN1,
WDR36, CLIC2, MTMR6, BSG, WWOX, INSR, HPGD, MAF, ENO1, RET, OR10G4, RAC1, KEAP1, CSN2, APOA1, BTG2, CRP, BAP1, NGB, NAP1L1, PIK3CG, SMARCA4, HDAC3, TWIST1, PPIA,
CYP2D6, RAET1E, CCNA2, ADAM12, RAPGEF3, VSNL1, SDC4, IRF3, SELL, GMCL1, ITGB2, PRXL2A, MIR106B, WNT4, PTPN22, TUBA8, EPCAM, LYN, TGFB1, WFS1, HOXC10, UTS2, LAMC2, REG4, ANAPC11,
ITGAV, FCGR3A, NCF1, ID1, SOAT2, CCN1, HBZ, APOBEC3G, MYL2, PSMA3, KDM6A, ALB, ATP5F1C, QRSL1, ACAT1, MTDH, B4GALNT4, LIPE, CX3CR1, HMCN1, DCLK1, NUDT6, HDAC7, CXCL16, ADAMTS4,
BMP1, USP4, F2R, SMAD3, HS6ST1, SEMA6B, TDP1, HIPK1, CCNG2, NUP214, BIRC2, SYNPO2, TRA, ERP27, F11R, IPCEF1, CXCR5, PAFAH1B1, RANBP2, POSTN, SPRY2, TIGAR, KNG1, INSIG1, SQSTM1,
KLK4, GLRX3, TCF3, TGFB3, CD63, BLM, SND1, S100A9, KCNJ3, ENG, SOD2, EP300, OPRM1, POLD4, SCGB1D2, MTHFR, NLGN4X, CETP, TMA7, PRKN, TFF1, NFE2, TNFRSF11B, NFATC2, TMPRSS6,
TP73, C4BPA, API5, MFAP5, SLC29A1, SOX2, MIR185, JMJD6, ANXA1, NEDD4, RHOC, IL27, PON2, CTLA4, RAB9A, MMADHC, KLF4, PGR, SNRPN, CHD8, AGO2, SOX18, CD55, LGR5, SNAPIN,
HOXC6, MDM2, TTK, MTNR1A, CUL9, CCL20, ICOS, MX1, MIR10A, ZEB1, BNIP3, MIR301A, IL7, PHOX2B, TLR8, TXN, CD74, DUSP3, GP6, KLF11, NRP2, ZNF367, IGF1, RHBDD1, ALOX5,
SOD1, AIRE, NR1H2, CDC37, KAT8, VKORC1, APC, PKN1, YBX1, MSH6, POR, SYK, EZH2, HSPA8, STAT6, TGM2, UHRF1, CRIPTO, H3C7, SELPLG, ATP6V0C, CAPN1, MMP10, MAP2K4, NBN,
C1QA, IL25, THPO, MIR425, C3, SLC5A8, RANGAP1, STN1, TLR7, TEC, CTSG, PON1, PCLAF, DCK, REV1, CANT1, CAND1, SERPINI1, HOXA13, EIF2AK2, SEMA5A, CSNK2A1, MAPT, TERF2, IRF8,
TARDBP, INPP5D, DIRAS3, FST, CLIC5, NRCAM, ALDH2, MIR122, PTPRC, ALG2, COIL, MERTK, DNM1, FBXW7, ACP5, MUC2, SFTPD, CD9, MDM4, LIG1, CTNND1, INPP5K, TGM6, GSTA4, GLP1R,
SOX11, EIF5A, MCHR1, BIRC6, THOC5, RAB38, GZMB, LEP, CSF2, STAT5B, NF1, JARID2, PFN1, NOX5, FANCD2, ECE1, PINK1, UBE2D1, LTF, CASP1, TIMP2, RUNX1T1, RAD51B, SLC2A9, SOX9,
MEN1, MIR210, MALT1, KCNQ1, BCL2, ALCAM, HDGFL2, MIR375, WDR5, NR1H3, DOK2, RBP4, HMGA1, RB1, NEDD8, PDE8A, BDNF, MIR27B, TGFBI, IL7R, RPGRIP1, UFM1, TNPO2, CTNNA1, PPBP,
SRXN1, TLR5, APOD, CHM, KIT, APOH, MRTFB, ARF1, PLIN1, TIMP1, CYP11A1, LPAR3, PITX2, MIR98, IL17A, INS, USP9X, POLR2A, TTR, EGF, MAPK3, KCNJ16, NR0B1, MIR145, EDN1,
BPI, PIAS1, PAH, EDA, FGF16, RETN, APOB, NPM1, CYP2A13, KDM4C, HBB, CRYAB, CD300LD, CENPF, PALLD, EGR1, SOD3, TOPBP1, NHLRC1, UBE2A, COL1A1, CHL1, PSIP1, REN, PLAT,
JSRP1, CARD11, SET, CXCL12, UGT1A9, MGP, AR, SON, TRPS1, CLIC1, MAFB, KDM2A, PZP2P, UHRF2, F3, MIR193B, KAT5, KPNB1, MIR182, CDC25B, IL6ST, RACGAP1, PDGFRB, SLIT2, FGF5,
DYNC1H1, CASP8AP2, ROCK2, CCR3, CADM1, CYP11B1, BMPR1A, NEK2, SRY, TGFBR1, MAPK8, IGFBP1, PUF60, DNMT3A, MSN, CYP17A1, JAK3, FGF2, TGM3, ADM, MYO6, HEMK2, ISL1, PDSS2, RANBP9,
AHR, SHANK2, INHBA, RDM1, GABPA, DYRK1A, SCN5A, MCL1, GJB2, SLC8A1, NTN1, SALL2, DEFA3, INPPL1, C1GALT1, OC90, MIR196A2, CAMK2A, PLAUR, TSC22D3, NTSR1, TYMP, MIR200A, FAT1, EPHB4,
STIL, MIR93, GPX4, PAX5, APCS, STEAP2, SLCO1B3, ACHE, MIR196A1, SLC4A4, RELA, FERMT1, OTX1, TOX3, ARHGEF11, DIAPH1, INHA, RAG2, KIN, TSSK3, GNG2, RPS6KA1, MDK, BAX, DKK1,
HYAL2, CLNS1A, HPSE, DGKB, BAG3, RICTOR, RECQL5, WAS, PRP4K, AXIN1, CRTC2, OGG1, CNTFR, FUT2, SNCAIP, FOS, AURKB, S100B, MATN3, KLF5, MEF2C, NAMPT, ANPEP, WWP1, MARVELD1,
F2, PHLDA2, RSAD2, TARBP2, HIF1A, HEXIM1, CREG1, DHODH, EEF2, SLC3A2, BST2, GPBAR1, USB1, NGF, FLT1, ITGB6, KDM1A, CCL17, PIP5K1C, MIF, EMD, MC1R, NFATC1, ZFX, ELAVL1,
PLIN2, RUNX1, CYP2C8, BCL11B, PTN, HTT, PF4, HOXC11, CUL4A, HSPE1, VCAM1, PPP1CC, MIR15A, KAT2A, UBE3D, SUMO3, VCP, MUTYH, BCL6B, PTPN2, NLRP12, CCND1, BMP2, FPGS, SUZ12,
GRIN2B, MAPRE1, OFD1, LHCGR, UBTF, TOM1L1, FOXO3, NPSR1, WFDC2, ENTPD1, MAPK14, SCYL2, ELN, ABCC10, MIR30A, CASQ1, UBA1, ITK, ATP6AP2, PPARA, CARM1, SRC, ORM1, PRKAA2, PVT1,
DBX1, IFITM3, TYMS, ARTN, DMPK, MIR23B, ITGB4, MIR329-1, NNMT, HAVCR2, BAD, PRKCB, PIK3CD, DHX9, RAD51, SFRP4, PAX3, CHST4, SEC31A, RDX, PLA2G7, PYM1, NME1, DDIT3, HMGN1,
GATC, ERBB4, ADGRE5, PTMA, ASCL1, SLC10A1, FXYD1, CTC1, APAF1, ARHGEF4, CEBPG, HLA-A, ABCC1, MIR302A, CCL21, WNT1, OLFML1, KCNJ15, NEFL, PTGES, ACOT8, BARD1, MIR27A, GPR68, PDPK1,
PTH, MX2, POLI, SEMA6A, CYP2J2, CTSL, ACKR3, ARHGEF12, CREBBP, SEMA3A, CGNL1, KISS1, NREP, CDC37L1, VHL, CDX2, ACTG1, BRIP1, PTPRN, ENPP3, RASSF2, PDX1, FAF1, SLC26A4, PIAS3,
AATF, TFCP2, CGA, SLC25A32, P2RY1, GABARAP, CYC1, MIR371A, RNF216, TBX21, MIF4GD, ELOC, TOP2A, MFGE8, CSK, CHFR, FN1, ZBTB16, MSTN, KPNA1, SULT2B1, BAG2, PAG1, RAD9A, SLC39A4,
FAM110B, ERBB2, DSG4, MIR195, TK1, TKTL1, AGTR1, TNFSF13, CHRD, LTB, RPE65, CSAG2, CEP152, DYNC2H1, MTRF1, IL2RG, LMO2, ARHGAP35, CDH1, OCLN, IFI30, LEPR, CP, CD99, KLF2,
BTBD10, CYB5R3, FSHB, CRISP2, GOLPH3, NDC80, SP7, HAMP, MAPRE2, ATF6, CDKN1A, GTF2A1, ID2, HNRNPL, GRK5, HNRNPA1, S100A1, LTC4S, FYN, MCM10, REG1A, MIR150, ERCC1, CLDN1, ALOX5AP,
NSD1, AKT2, PLXNB3, DOK1, NR5A1, VIM, DRD2, MUS81, GATA2, HAP1, IGF1R, EXT2, CUL7, PHACTR4, CIAO2A, MMP3, C5AR1, NTRK3, EEF1A1, SPRY1, MIR1297, DHRS7, ATF3, CPSF3, TGM7,
CCL15, AOC3, RECQL, TNF, PRSS1, CTDP1, PLK3, CSF3R, MED12, FSCN1, PDCD6IP, ACKR4, IL1B, FAIM, RAD1, CCK, ITSN1, ANXA7, APOC1, NRAS, SLC22A3, TPD52, TBXT, TIAL1, NGFR,
ADIPOR1, MPL, TLX1, NOTCH3, HIRIP3, SYT13, PRSS8, TRIB2, MIR451A, APOE, PKLR, SPATA31A7, FUT3, TNFAIP3, MKI67, ZNF346, RAP1GDS1, USP17L2, CCL3, LDHA, IL33R, CD14, SRSF1, S1PR3, EPAS1,
FGL1, IL2, CSF3, BTK, SERTAD1, GCG, P2RX5, GH1, CX3CL1, CR1, PLCG1, RNF40, S1PR1, F11, MAPK9, ERG, ANKLE1, SNCG, CNN1, EMILIN1, TNFSF11, CDH8, ADAM10, CYP27B1, CBX5,
VEGFD, TMPO, KIF23, BMPR1B, IFIH1, TFR2, DEFA1, NTRK2, PADI2, INCENP, HLA-DRB1, MUC5AC, MAPK1, TXNRD1, FGF23, NOX1, FOXP3, ABCG2, PTEN, MAOB, CENPA, PTGIS, MIR376B, IL20, IL12B,
MSR1, SH3PXD2A, P3H1, NCOA3, LGALS1, MAST1, RBPJ, EPHA2, UGT1A, PPP1R10, RPS2, GMNN, PLK1, SPTAN1, CTNNB1, MYL1, CYP2C9, HOXB4, MVP, KCNJ10, IKBKE, MECOM, PLG, CXCL8, SEL1L,
GCLC, BIN1, WNT2, IRAK1, NOD2, AMBP, SLAMF1, SELP, PXN, DLL1, GATA4, NONO, UMOD, TOLLIP, IGFBP2, DLX4, ERAP1, CAMP, FGFR2, SMOC1, CD164, TAL1, LZTS2, PYCARD, PNPLA2,
TP53INP1, SMAD1, IL1R2, BIRC7, SLCO1B1, FASLG, LUM, STAT5A, CEACAM1, PDCD5, ITGA4, F10, SOX8, MTERF1, UGT2B17, TNFRSF12A, MED15, NOX4, VDAC1, EFNB2, BEST1, BCL2L11, C5, FKBP10, CHGA,
HDDC3, MKX, ZNF267, POLR3H, KATNB1, F2RL1, KDM6B, PCGF2, SPI1, TNFSF4, WNT5A, KLF1, IL17D, HAS1, HAVCR1, NOS1, MBD1, TAB1, DGCR8, MCM7, PHF8, PSMA7, HMGA2, LILRB1, NDUFA13,
NTRK1, LCN2, AMACR, LCK, GTF2F2, MRE11, PRKACG, HTR2A, MAP4K1, APC2, HJURP, CASP6, IL13RA2, TIGIT, LPAR1, PTTG1, PIGA, LMNA, BMP4, ACTN1, NQO1, SIAH2, CDC27, XCL1, SIRT2,
TNKS, MYO5A, SHH, RELB, SOX4, CHI3L1, PRKCD, COL18A1, FSTL1, GNL3L, YY1, DNM1L, CITED4, RPS6KA3, HPX, SGSM2, P2RX7, DDX1, MMP2, USP36, TBP, CLIP1, ANXA2, RHOA, TSHR,
RAF1, GRN, LEF1, RUNX3, FUT5, CD209, RCHY1, DEK, AXL, TMPRSS3, PPARD, RRM2, ERN1, PELO, CREB1, IL5RA, RAP1GAP, TIAM1, NFKBIA, MIR100, CALD1, MIR29A, IBSP, CBFB, GFER,
RBM8A, STAT1, MTM1, CASP4, PSEN1, NR1I3, PRMT1, RCC1, NPC1, TCP1, NECTIN4, NF2, ZIC3, VPS29, MIR196B, NEK1, PIANP, MIR625, CSF1, MEG3, CRYAA, KATNA1, LIF, RAP1A, PDE4A,
VEGFB, MIR365A, CD40LG, PAEP, VAV1, MYC, OGT, SARAF, HMGN2, CBFA2T3, TRIM5, CDK2, WWTR1, GHRL, MUC1, SRI, PIM1, NPHP4, PTK2, PODXL, TPT1, DAPK1, ABCB11, LECT2, RAB5A,
PNPLA3, MMP24, LRRK2, MCAM, GJA1, MMP1, DAXX, RPS6KA2, CYP2C19, MIR637, HSPB2, PDZK1, B3GNT8, SLC22A1, CYP2B6, SV2A, S100A6, APEX1, KLLN, TRIM62, ERC1, IGFALS, MPZL2, DLK1, MAP2K3,
TRA2B, ATP4B, IL9, POLA1, RHEB, MIP, IL11, ANGPT2, NR3C2, PON3, TFPI, MET, LGR4, SEC23B, PSEN2, IHH, IL5, SIRT6, RLN2, FABP7, HAPLN1, RAN, MAOA, POLH, MXRA8,
HLCS, KLKB1, PRKAB1, FMOD, PRDM2, BMP15, TP53, SERPINA1, PPOX, ATM, EMILIN2, PPP6C, F9, KAT2B, POMC, JAK2, AGT, EZR, MIR373, PRKRA, PLAU, XIAP, LEMD3, MAML2, CD276,
P2RY2, GNRH1, SERPING1, PPP3CB, MUC3A, TCL1A, ERCC6, H19, MPP3, CDK1, CD4, CXCL10, CXCR2, TOMM70, TSPO, CXADR, ANGPT1, EHMT1, RAD18, BAK1, NKX3-1, MGAT5, CAV3, GDF9, CTCFL,
HIPK4, ZNF143, LILRB2, CDC34, ORAI1, ADPGK, PUM1, SDC2, CCL5, MIR155, C1D, CGGBP1, MICB, FPR3, CITED2, SSB, MIR148A, LIMA1, PLK2, NEDD9, NCK1, HSF1, CANX, HNRNPU, FGF6,
C2CD4B, NEWENTRY, SFTPA1, S100A4, DMD, LACRT, MIR141, DTL, IL4, NR4A1, SLC15A1, CASP8, ADCY10, ITGA5, TET1, SCNN1A, SLC22A12, FCGR2A, SLPI, PROM1, CYREN, HDAC1, IL12A, MTRF1L, FGFRL1,
PCSK9, CHEK2, PRND, RPS19BP1, TYK2, SDC1, NSUN2, DCSTAMP, PHLPP1, RELN, NR2F1, PARP1, LGALS3BP, HMGB1, SHC1, RPL13A, TRIM22, CD160, CYP21A2, GALR3, ADIPOR2, APOA5, SLC19A3, CCL11, LRP5,
TRPV5, VTN, CYP19A1, CD300LB, PDLIM7, PRKACA, CD28, BMAL1, F7, ARID3A, CDK4, HNF1A, TRPV1, CHMP2A, CDH11, DUSP6, GMDS, MAGED2, CAV1, PPIB, SIX1, SULT1E1, APP, RGS14, PRKCZ,
RARA, KDM4B, ETV6, POLR2E, STAR, MMP14, HUWE1, PCNA, PRMT5, DNAH5, CSNK2B, PTRH2, SHOX2, SUMO2, SUV39H1, CLIC4, PCBP4, SAE1, GTF2B, FOXO1, PAPSS1, SERPINB5, SMAD2, SLURP1, AIM2,
PACSIN1, DCXR, FURIN, WIF1, UNC5B, KL, GPATCH1, LLGL1, APOBEC3A, LETM1, PRDM1, DEFA6, HSPB8, ACTL7A, SPRY4, DICER1, WRN, PARP2, NASP, KPNA7, CCAR2, IL17F, F12, NTF4, TINF2,
PKN2, UGCG, TLR1, BCHE, CSTB, TACR1, S100A8, CTCF, CDKN1B

Gene set: vitro
